Organism: Homo sapiens
Source: miEAA, NPInter mature

microRNAs (31):
- hsa-miR-1206
- hsa-miR-1261
- hsa-miR-1299
- hsa-miR-1301-3p
- hsa-miR-135b-5p
- hsa-miR-140-3p
- hsa-miR-1825
- hsa-miR-204-3p
- hsa-miR-20a-3p
- hsa-miR-211-3p
- hsa-miR-301a-3p
- hsa-miR-301b-3p
- hsa-miR-3138
- hsa-miR-3143
- hsa-miR-3163
- hsa-miR-33a-3p
- hsa-miR-33b-3p
- hsa-miR-367-3p
- hsa-miR-373-3p
- hsa-miR-380-3p
- hsa-miR-382-3p
- hsa-miR-4297
- hsa-miR-4317
- hsa-miR-501-3p
- hsa-miR-563
- hsa-miR-575
- hsa-miR-586
- hsa-miR-605-5p
- hsa-miR-616-3p
- hsa-miR-656-3p
- hsa-miR-9-5p

microRNA set: KCNAB1
